Relations of Homo sapiens ATP1A3 in curated interaction databases, through Pathway Commons

ATP1A3 interacts with ADGRE5 (BioGRID) [PMID 33961781]; ADORA3 (BioGRID) [PMID 26186194]; AGK (BioGRID) [PMID 33961781]; AGO2 (IntAct) [PMID 17932509]; AGPAT2 (BioGRID) [PMID 33961781]; AKAP14 (BioGRID) [PMID 26186194]; ALG2 (BioGRID) [PMID 33961781]; ALG8 (BioGRID) [PMID 33961781]; ARL4D (BioGRID) [PMID 33961781]; ARL5B (BioGRID) [PMID 33961781]; ASCL4 (IntAct) [PMID 32814053]; ASPH (BioGRID) [PMID 33961781]; ASXL1 (BioGRID) [PMID 36180891]; ASXL2 (BioGRID) [PMID 36180891]; ATP1A1 (BioGRID) [PMID 33961781, 35681168]; ATP1A2 (BioGRID) [PMID 33961781]; ATP1B1 (BioGRID) [PMID 33961781]; ATP1B2 (BioGRID) [PMID 33961781]; ATP1B3 (BioGRID) [PMID 26344197, 33961781]; ATP1B4 (BioGRID) [PMID 26344197]; ATP4A (BioGRID) [PMID 33961781]; ATP6V0D1 (BioGRID) [PMID 26344197]; ATP6V1A (BioGRID) [PMID 26344197]; ATXN1 (IntAct/BioGRID/HPRD) [PMID 16713569]; AUP1 (BioGRID) [PMID 33961781].
ATP1A3 interacts with B3GNT3 (BioGRID) [PMID 33961781]; BOK (IntAct) [PMID 32814053]; BTNL9 (BioGRID) [PMID 33961781]; C5AR1 (BioGRID) [PMID 33961781]; C5AR2 (BioGRID) [PMID 33961781]; CACNG4 (BioGRID) [PMID 33961781]; CAMK2A (IntAct) [PMID 32814053]; CASP8 (IntAct/BioGRID) [PMID 25640309]; CCT7 (BioGRID) [PMID 26344197]; CD83 (BioGRID) [PMID 33961781]; CD8B (BioGRID) [PMID 33961781]; CGRRF1 (BioGRID) [PMID 26186194]; CHRM3 (BioGRID) [PMID 33961781]; CHRM4 (BioGRID) [PMID 33961781]; CLEC2D (BioGRID) [PMID 33961781]; CLEC4E (BioGRID) [PMID 33961781]; CLN5 (BioGRID) [PMID 23464991]; CLTC (BioGRID) [PMID 26344197]; COX4I2 (BioGRID) [PMID 33961781]; CPT1A (BioGRID) [PMID 33961781]; CRY2 (BioGRID) [PMID 25756610]; CST9L (BioGRID) [PMID 33961781]; CTDSP1 (BioGRID) [PMID 33961781]; CX3CL1 (BioGRID) [PMID 33961781]; CXCL16 (BioGRID) [PMID 33961781].
ATP1A3 interacts with CXCR4 (BioGRID) [PMID 33961781]; DECR2 (BioGRID) [PMID 33961781]; DHCR24 (BioGRID) [PMID 33961781]; DHRS13 (BioGRID) [PMID 33961781]; DIO3 (BioGRID) [PMID 33961781]; DKKL1 (BioGRID) [PMID 33961781]; DLK1 (BioGRID) [PMID 26186194]; DTWD2 (BioGRID) [PMID 33961781]; EDNRA (BioGRID) [PMID 33961781]; EDNRB (BioGRID) [PMID 33961781]; EFNA2 (BioGRID) [PMID 33961781]; EI24 (BioGRID) [PMID 33961781]; ENTPD2 (BioGRID) [PMID 33961781]; ENTPD7 (BioGRID) [PMID 33961781]; ERGIC3 (BioGRID) [PMID 26186194]; ESRP1 (IntAct) [PMID 32814053]; EYA3 (IntAct) [PMID 32814053]; F2RL1 (BioGRID) [PMID 33961781]; FA2H (BioGRID) [PMID 33961781]; FAM162A (BioGRID) [PMID 33961781]; FAM174A (BioGRID) [PMID 33961781]; FAM187B (BioGRID) [PMID 26186194]; FFAR1 (BioGRID) [PMID 33961781]; FPR2 (BioGRID) [PMID 33961781]; FXYD6 (BioGRID) [PMID 33961781].
ATP1A3 interacts with GABARAPL1 (BioGRID) [PMID 22120110]; GAL3ST2 (BioGRID) [PMID 33961781]; GCGR (BioGRID) [PMID 33961781]; GP5 (BioGRID) [PMID 33961781]; GPAT4 (BioGRID) [PMID 33961781]; GPBAR1 (BioGRID) [PMID 33961781]; GPNMB (BioGRID) [PMID 27836549]; GPR12 (BioGRID) [PMID 33961781]; GPR17 (BioGRID) [PMID 33961781]; GPR173 (BioGRID) [PMID 33961781]; GPR182 (BioGRID) [PMID 33961781]; GPR35 (BioGRID) [PMID 33961781]; GPR45 (BioGRID) [PMID 33961781]; GPR55 (BioGRID) [PMID 33961781]; GPR84 (BioGRID) [PMID 33961781]; GPR88 (BioGRID) [PMID 33961781]; GRWD1 (BioGRID) [PMID 29991511]; GZMH (BioGRID) [PMID 33961781]; HCST (BioGRID) [PMID 33961781]; HEXIM1 (BioGRID) [PMID 29845934]; HIGD1A (BioGRID) [PMID 33961781]; HLA-B (BioGRID) [PMID 26186194]; HLA-C (BioGRID) [PMID 26186194]; HLA-DMB (BioGRID) [PMID 33961781]; HLA-DPB1 (BioGRID) [PMID 33961781].
ATP1A3 interacts with HLA-DRB3 (BioGRID) [PMID 33961781]; HLA-DRB5 (BioGRID) [PMID 33961781]; HS2ST1 (BioGRID) [PMID 33961781]; HSPA5 (BioGRID) [PMID 36042349]; ICAM2 (BioGRID) [PMID 33961781]; IL17A (BioGRID) [PMID 26186194, 33961781]; IL17RB (BioGRID) [PMID 33961781]; ILVBL (BioGRID) [PMID 33961781]; INCA1 (IntAct) [PMID 32814053]; IRF3 (BioGRID) [PMID 33961781]; KAT6A (BioGRID) [PMID 36180891]; KBTBD4 (BioGRID) [PMID 33417871]; KCNMB2 (BioGRID) [PMID 33961781]; KIF14 (BioGRID) [PMID 31586073]; KIR2DL4 (BioGRID) [PMID 33961781]; KLK5 (BioGRID) [PMID 33961781]; KLRC1 (BioGRID) [PMID 33961781]; KLRD1 (BioGRID) [PMID 33961781]; LAGE3 (BioGRID) [PMID 33961781]; LDLRAD1 (BioGRID) [PMID 33961781]; LGR4 (BioGRID) [PMID 24639526]; LHFPL4 (BioGRID) [PMID 33961781]; LIAT1 (IntAct) [PMID 32814053]; LMBR1L (BioGRID) [PMID 31073040]; LRRC25 (BioGRID) [PMID 33961781].
ATP1A3 interacts with LRRK2 (IntAct) [PMID 24687852]; LRRN2 (IntAct/BioGRID) [PMID 28514442, 33961781]; LRRN4CL (BioGRID) [PMID 33961781]; LYPD6 (BioGRID) [PMID 26186194]; LYZL2 (BioGRID) [PMID 33961781]; LYZL6 (BioGRID) [PMID 33961781]; MAP1B (BioGRID) [PMID 35777956]; MAPT (IntAct) [PMID 35063084]; MELTF (BioGRID) [PMID 33961781]; MFSD4A (BioGRID) [PMID 33961781]; MGARP (BioGRID) [PMID 33961781]; MPDU1 (BioGRID) [PMID 33961781]; MRGPRX4 (BioGRID) [PMID 33961781]; MS4A6A (IntAct) [PMID 31413325]; NAA30 (BioGRID) [PMID 33961781]; NAAA (BioGRID) [PMID 33961781]; NCEH1 (BioGRID) [PMID 33961781]; NDRG3 (BioGRID) [PMID 33961781]; NDUFA4 (BioGRID) [PMID 33961781]; NPFFR1 (IntAct) [PMID 32814053]; NTRK1 (BioGRID) [PMID 25921289]; NTSR1 (BioGRID) [PMID 33961781]; NXT2 (BioGRID) [PMID 33961781]; OBSCN (BioGRID) [PMID 33961781]; OPALIN (BioGRID) [PMID 33961781].
ATP1A3 interacts with OPRL1 (BioGRID) [PMID 33961781]; P2RX1 (BioGRID) [PMID 33961781]; P2RX2 (BioGRID) [PMID 33961781]; P2RX5 (BioGRID) [PMID 33961781]; P2RY2 (BioGRID) [PMID 33961781]; P2RY8 (BioGRID) [PMID 33961781]; PACC1 (BioGRID) [PMID 33961781]; PCBD1 (IntAct) [PMID 20195357]; PCDH10 (BioGRID) [PMID 33961781]; PLEKHA4 (BioGRID) [PMID 31091453]; PMEL (BioGRID) [PMID 33961781]; PNMA5 (IntAct) [PMID 32814053]; PNMA6A (BioGRID) [PMID 33961781]; PRMT6 (BioGRID) [PMID 26186194]; PRND (BioGRID) [PMID 33961781]; PRNP (IntAct/BioGRID) [PMID 29791485]; PROKR1 (BioGRID) [PMID 33961781]; PTAFR (BioGRID) [PMID 33961781]; PVRIG (BioGRID) [PMID 33961781]; RAB1A (BioGRID) [PMID 26344197]; RAB1B (BioGRID) [PMID 26344197]; RAMP3 (BioGRID) [PMID 33961781]; RASGEF1A (BioGRID) [PMID 33961781]; RER1 (BioGRID) [PMID 33961781]; RIC3 (BioGRID) [PMID 26186194].
ATP1A3 interacts with RS1 (IntAct) [PMID 17804407]; RXYLT1 (BioGRID) [PMID 33961781]; S1PR1 (IntAct/BioGRID) [PMID 28514442, 33961781]; S1PR4 (BioGRID) [PMID 33961781]; SEC22B (BioGRID) [PMID 33961781]; SEC62 (BioGRID) [PMID 33961781]; SFXN5 (BioGRID) [PMID 33961781]; SGCA (BioGRID) [PMID 33961781]; SH2D3A (BioGRID) [PMID 33961781]; SHISAL1 (BioGRID) [PMID 33961781]; SHMT2 (BioGRID) [PMID 22658674]; SIGLECL1 (BioGRID) [PMID 33961781]; SKIL (IntAct) [PMID 32814053]; SLAMF1 (BioGRID) [PMID 26186194, 33961781]; SLC15A1 (BioGRID) [PMID 33961781]; SLC22A9 (BioGRID) [PMID 33961781]; SLC25A22 (BioGRID) [PMID 26186194, 33961781]; SLC25A3 (BioGRID) [PMID 33961781]; SLC2A1 (BioGRID) [PMID 33961781]; SNAI1 (BioGRID) [PMID 29331416]; SNCA (BioGRID) [PMID 31686426]; SNX14 (BioGRID) [PMID 33961781]; SNX21 (BioGRID) [PMID 33961781]; SPIRE1 (IntAct) [PMID 32814053]; SPN (BioGRID) [PMID 33961781].
ATP1A3 interacts with SPPL2B (IntAct/BioGRID) [PMID 28514442, 33961781]; SRPRA (BioGRID) [PMID 33961781]; SSR2 (BioGRID) [PMID 33961781]; ST3GAL1 (BioGRID) [PMID 33961781]; ST3GAL5 (BioGRID) [PMID 33961781]; ST8SIA3 (BioGRID) [PMID 33961781]; STK16 (BioGRID) [PMID 33961781]; SYNC (IntAct) [PMID 32814053]; SYNGR1 (BioGRID) [PMID 33961781]; TACR1 (BioGRID) [PMID 33961781]; TACR3 (BioGRID) [PMID 33961781]; TCF3 (IntAct) [PMID 32814053]; TGFB1 (BioGRID) [PMID 27684187]; TGOLN2 (BioGRID) [PMID 26186194, 33961781]; THTPA (BioGRID) [PMID 33961781]; TMEFF1 (BioGRID) [PMID 26186194]; TMEM223 (BioGRID) [PMID 33961781]; TMEM231 (BioGRID) [PMID 33961781]; TMEM72 (BioGRID) [PMID 33961781]; TMEM9 (BioGRID) [PMID 33961781]; TMEM9B (BioGRID) [PMID 33961781]; TMIGD3 (BioGRID) [PMID 26186194]; TMPRSS11B (BioGRID) [PMID 33961781]; TMX2 (BioGRID) [PMID 33961781]; TNFRSF10C (BioGRID) [PMID 33961781].
ATP1A3 interacts with TNFRSF9 (BioGRID) [PMID 33961781]; TNFSF8 (BioGRID) [PMID 33961781]; TOMM22 (BioGRID) [PMID 33961781]; TP53BP1 (IntAct) [PMID 32814053]; TPST2 (BioGRID) [PMID 33961781]; TREML1 (BioGRID) [PMID 33961781]; TRIM67 (BioGRID) [PMID 36215168]; TSPAN15 (BioGRID) [PMID 33961781]; TYROBP (BioGRID) [PMID 33961781]; UBE3A (BioGRID) [PMID 29511261]; UPK2 (BioGRID) [PMID 33961781]; VAC14 (IntAct) [PMID 32814053]; VCAM1 (BioGRID) [PMID 33961781]; VDAC1 (BioGRID) [PMID 26344197]; VDAC2 (BioGRID) [PMID 26344197]; VIPR2 (BioGRID) [PMID 33961781]; VPS4A (BioGRID) [PMID 26186194]; WBP1 (BioGRID) [PMID 33961781]; ZBTB49 (IntAct) [PMID 32814053]; ZNF20 (IntAct) [PMID 32814053].